# trimethyllysine dioxygenase activity (GO:0050353)

Organism: Homo sapiens
Source: miEAA, GO Annotations indirect mature

microRNAs (43):
hsa-miR-664a-3p hsa-miR-548h-3p hsa-miR-548f-3p hsa-miR-4729 hsa-miR-548am-3p hsa-miR-5692a hsa-miR-6875-3p hsa-miR-548ah-3p hsa-miR-4659b-3p hsa-miR-548e-3p hsa-miR-548ac hsa-miR-548d-3p hsa-miR-5582-3p hsa-miR-660-5p hsa-miR-548ae-3p hsa-miR-4659a-3p hsa-miR-3671 hsa-miR-942-5p hsa-miR-664b-3p hsa-miR-5696 hsa-miR-1285-5p hsa-miR-4753-3p hsa-miR-548aq-3p hsa-miR-548z hsa-miR-6809-3p
hsa-miR-340-5p hsa-miR-548aj-3p hsa-miR-548az-3p hsa-miR-548bb-3p hsa-miR-3127-3p hsa-miR-3163 hsa-miR-496 hsa-miR-130b-5p hsa-miR-4742-3p hsa-miR-548a-3p hsa-miR-6756-3p hsa-miR-548j-3p hsa-miR-548ar-3p hsa-miR-579-3p hsa-miR-548x-3p hsa-miR-494-3p hsa-miR-342-3p hsa-miR-5088-3p
